phosphatidylinositol 3-kinase complex, class IA
Canis lupus familiaris, Gene Ontology annotations

A class I phosphatidylinositol 3-kinase complex that possesses 1-phosphatidylinositol-4-phosphate 3-kinase activity; comprises a catalytic class IA phosphoinositide 3-kinase (PI3K) subunit and an associated SH2 domain-containing regulatory subunit that is a member of a family of related proteins often called p85 proteins. Through the interaction with the SH2-containing adaptor subunits, Class IA PI3K catalytic subunits are linked to tyrosine kinase signaling pathways.

Identifier: GO:0005943
Synonyms: 1-phosphatidylinositol-4-phosphate 3-kinase, class IA complex; 1-phosphatidylinositol-4-phosphate kinase, class IA complex; class IA PI3K complex; phosphoinositide 3-kinase complex, class IA
Parent terms: is a phosphatidylinositol 3-kinase complex, class I
Aspect: cellular component
Evidence codes: IBA biological aspect of ancestor; IEA electronic annotation

Genes annotated directly (6):
- LOC100856339 (phosphatidylinositol 3-kinase regulatory subunit gamma): part of, IBA
- PIK3CG (phosphatidylinositol-4,5-bisphosphate 3-kinase catalytic subunit gamma): part of, IBA; IEA
- PIK3CD (phosphatidylinositol-4,5-bisphosphate 3-kinase catalytic subunit delta): part of, IEA
- PIK3CA (phosphatidylinositol-4,5-bisphosphate 3-kinase catalytic subunit alpha): part of, IEA
- PIK3CB (phosphatidylinositol-4,5-bisphosphate 3-kinase catalytic subunit beta): part of, IEA
- PIK3R2 (phosphoinositide-3-kinase regulatory subunit 2): part of, IBA; IEA
